GO term: xenobiotic detoxification by transmembrane export across the plasma membrane
Species: Dictyostelium discoideum
Database: Gene Ontology annotations
Description: A process that reduces or removes the toxicity of a xenobiotic by exporting it outside the cell.
Identifier: GO:1990961
Parent terms: is a xenobiotic export from cell; is a export across plasma membrane; part of detoxification
Aspect: biological process
Evidence codes: IEA electronic annotation

Genes annotated directly (2):
- DDB_G0278161 (multi antimicrobial extrusion family protein): involved in, IEA
- DDB_G0292132 (multi antimicrobial extrusion family protein): involved in, IEA
